Gene list: rsv
Species: Homo sapiens
Database: Harmonizome dataset GeneRIF Biological Term Annotations
Set type: biological term
Association: gene-biological term associations from literature-supported statements describing functions of genes
Measurement: association by literature curation

Genes (62):
MAPK1, STAT2, RELA, CCL2, RIGI, RPS6KA5, PYCARD, CISH, STAT1, CLC, CSTF2, CXCR3, CCL5, PTGS2, TRAF6, NLRP3, NGF, THBD, PRKCA, MUC1, CCL3, SOCS1, SIRT1, VASP, MX1,
SLC10A2, TSLP, FOXP3, CD209, MMP9, MAPK8, SOCS3, PRKAA1, SFTPD, SFTPB, PRKCD, GC, IKBKB, CD1C, TLR2, IGF2, TSG101, SRSF1, IL1R1, TLR4, IL13, MAPK3, CLEC4M, SQSTM1, NR3C1,
NTRK1, CYBB, NOD2, IFI27, IL10, TNF, MIR221, CCR4, MYD88, IFNG, RAB11FIP2, LGALS7
